Transcription factor: SP4 (Sp4 transcription factor)
Species: Homo sapiens
Database: ChEA3 tissue library, retina
Content: genes co-expressed with the factor in samples of this tissue

Co-expressed genes (300):
ZBTB44, PTAR1, PTPN4, RSBN1L, RSBN1, PCM1, SENP6, ZNF518A, ACVR2A, ZNF644, HFM1, ZDHHC21, RP11-213G2.3, ELF2, REPS1, ANKRD26, MAP3K4, CASP8AP2, ZGRF1, MICU3, ZNF484, KLHL24, SCAF8, ERCC6L2, PPP1R9A,
KIF27, PIK3R4, PGGT1B, HACE1, ZNF197, CEP70, CDK13, PPM1A, BIRC6, AKT3, CENPC, CEP350, STRBP, UBR3, GKAP1, MFSD8, TTLL7, TMEM161B, TXNDC16, CNOT6L, TBL1XR1, NEK4, ZNF148, THAP9, ZNF678,
DDX6, TTC21B, TBCEL, COP1, DENND4C, DOP1A, RFX3, ATAD2B, C1QTNF3-AMACR, ZMYM2, N4BP2, PDIK1L, STXBP5L, P2RY1, PIK3CA, NBEA, CAND1, HEATR5B, ATRNL1, WDFY3, ZBTB11, CRB1, MIER3, CEP44, RLF,
TNPO1, SSX2IP, BLTP1, ZFAND4, IPMK, MARCHF1, HCFC2, AFTPH, FAM184A, ARMC2, RNGTT, TOP2B, PHF3, BDP1, STAG1, ALG10B, KRIT1, RBM12B, XRN1, FAM185BP, BRAF, ZNF518B, SWT1, AGO4, ZNF214,
TBC1D12, SSBP2, CSPP1, FZD3, MATR3, PCF11, FGD4, ICA1L, FAM185A, EPB41L5, FRYL, FBXL4, AC026348.1, RAB28, ALG10, EML5, NPAT, LARP1B, ETNK1, LCA5, EPHA3, ZNF638, ECEL1, AC125232.1, AASDH,
ZNF292, USP45, ZNF510, CLASP2, GUSBP9, USP47, SLAIN1, HDAC9, SEC22A, RMND5A, FSD1L, PEX1, ID4, VPS50, ARHGAP12, LRGUK, ZBTB37, RGS22, IFT74, ASH1L, DYNC2H1, KLHL28, ANGPTL1, TMEM67, ZBTB10,
LCORL, MAGI3, CWF19L2, ARMC8, ZNF354C, POU2F1, MPHOSPH9, KDM5B, KBTBD3, ZBED8, AKAP9, GRIA4, NLGN1, ZNF250, ZNF654, TET1, CEP295, CASD1, ANKRD46, ZNF141, ARFGEF1, TSLIG2, CSRNP3, ABHD17B, IGSF11,
PHIP, EPM2A, USP1, BRD10, ZBTB41, TTC32, CRBN, MAN1A2, ADGRB3, TRDMT1, KLHDC1, KCNA3, RPS6KC1, NAA35, EYS, CARF, HYCC2, PPFIA2, UBE2W, PCMTD1, TRIM23, ZNF514, MEGF10, MATCAP2, DMXL1,
SUGT1, ATM, ZNF879, PTPN13, TTC33, PIKFYVE, ATR, R3HCC1L, OLFM3, HMBOX1, ARID4B, BTAF1, ZNF10, PARG, TMEM170B, B3GALT2, ALMS1P1, RNF180, OSGEPL1, CHD7, MINDY3, SDHAP1, CNTRL, MTMR9, ZNF876P,
DENND5B, TMEM244, ZUP1, ADGRL3, NXPH2, PPM1L, WDR35, ZNF502, MRPL50, GRK4, REV1, SPAG16, TBCCD1, CREB1, MEIS1, ZNF138, RO60, SCLT1, SNX13, RIMBP3C, AGGF1, NAB1, RALGAPA1, FAM135A, SETD2,
BTBD8, ZZZ3, DHTKD1, ZNF12, BBIP1, GXYLT1P3, RANBP17, PCCA, CEP290, RP11-98J23.2, ZNF572, ANKRD36, LRBA, CLHC1, ZYG11B, RANBP2, USP37, YAF2, QTMAN, SAXO6, KIF1B, SPAST, AHI1, ZBTB18, RP11-313P13.4,
MON2, DPY19L2, GRM8, MLH3, CADM2, ATP2B1, AUH, ZRANB1, ANKAR, THSD7A, MAP4K3, ZNF25, ZNF660, RBSN, PLCL2, FBXL5, ARL6, GPBP1, PMS2P3, KDM5A, AKR1E2, SLC8A1, DPY19L2P2, KIAA1958, OXNAD1
